Phenotype: utilization of carbon source: absent (arginine)
Species: Candida albicans SC5314
Database: Candida Genome Database phenotype annotations
Parent terms: is a utilization of carbon source: absent

Genes whose perturbation gives this phenotype (2):
- MCU1 (Mcu1p): null, homozygous diploid, classical genetics, YNB medium at 37 deg PMID:25626172
- GDH2 (glutamate dehydrogenase (NAD(+))): null, homozygous diploid, classical genetics PMID:30992998
